F8A3 (Homo sapiens): relations recorded in curated interaction databases

F8A3 interacts with ATG9A (BioGRID) [PMID 34369648]; CLUH (BioGRID) [PMID 33961781]; DNMT3A (BioGRID) [PMID 19139273]; HTT (IntAct/BioGRID/HPRD) [PMID 11035034, 32814053, 33961781]; ITFG2 (BioGRID) [PMID 33961781]; KPTN (BioGRID) [PMID 33961781]; MTNR1A (IntAct/BioGRID) [PMID 26514267]; RAB30 (IntAct/BioGRID) [PMID 28514442, 33961781]; RASA2 (BioGRID) [PMID 33961781]; SH3GLB1 (IntAct/BioGRID) [PMID 23414517]; SNTA1 (BioGRID) [PMID 15123239]; TLR10 (HPRD) [PMID 16482509].